# RNA nuclease activity (GO:0004540)

Organism: Mus musculus
Source: miEAA, GO Annotations indirect mature

microRNAs (38):
- mmu-miR-574-5p
- mmu-miR-33-5p
- mmu-miR-466m-3p
- mmu-miR-3473c
- mmu-miR-675-3p
- mmu-miR-466d-5p
- mmu-miR-3097-3p
- mmu-miR-301b-3p
- mmu-miR-297c-5p
- mmu-miR-149-5p
- mmu-miR-466f-3p
- mmu-miR-667-3p
- mmu-miR-15a-5p
- mmu-miR-362-5p
- mmu-miR-19b-3p
- mmu-miR-136-5p
- mmu-miR-466i-3p
- mmu-miR-3086-3p
- mmu-miR-466o-3p
- mmu-miR-329-3p
- mmu-miR-126a-5p
- mmu-miR-758-3p
- mmu-miR-466i-5p
- mmu-miR-434-3p
- mmu-miR-669g
- mmu-miR-297b-5p
- mmu-miR-717
- mmu-miR-362-3p
- mmu-miR-466n-3p
- mmu-miR-466k
- mmu-miR-541-5p
- mmu-miR-466l-5p
- mmu-miR-1933-3p
- mmu-miR-297a-5p
- mmu-miR-5119
- mmu-miR-680
- mmu-miR-27a-5p
- mmu-miR-1197-3p
